positive regulation of intralumenal vesicle formation
Gallus gallus, Gene Ontology annotations

Any process that activates or increases the frequency, rate or extent of intralumenal vesicle formation.

Identifier: GO:1905367
Synonyms: positive regulation of endosome membrane budding; up regulation of endosome membrane budding; up regulation of intralumenal vesicle formation; up-regulation of endosome membrane budding; up-regulation of intralumenal vesicle formation; upregulation of endosome membrane budding
Parent terms: is a positive regulation of transport; is a positive regulation of endosome organization; is a regulation of intralumenal vesicle formation
Regulates: positively regulates intralumenal vesicle formation
Aspect: biological process
Evidence codes: IEA electronic annotation

Genes annotated directly (2):
- PLD3 (phospholipase D family member 3): involved in, IEA
- PLD4 (phospholipase D family member 4): involved in, IEA
